GO term: succinate-CoA ligase complex
Species: Saccharomyces cerevisiae S288C
Database: Gene Ontology annotations
Description: A heterodimeric enzyme complex, usually composed of an alpha and beta chain. Functions in the TCA cycle, hydrolyzing succinyl-CoA into succinate and CoA, thereby forming ATP or GTP.
Identifier: GO:0042709
Parent terms: is a tricarboxylic acid cycle heteromeric enzyme complex
Child terms with annotated genes: succinate-CoA ligase complex (ADP-forming) (2)
Aspect: cellular component
Evidence codes: IBA biological aspect of ancestor

Genes annotated directly (1):
- LSC2 (succinate--CoA ligase (GDP-forming) subunit beta): part of, IBA

Further genes annotated to more specific terms (1):
- LSC1 (succinate--CoA ligase (GDP-forming) subunit alpha)
